Compound: MENADIONE
Species: Homo sapiens
Database: Probes & Drugs

Targets (60):
- MAPT (microtubule associated protein tau): biochemical pActivity 4.92
- PLIN1 (perilipin 1): biochemical pActivity 5.1
- GAA (alpha glucosidase): biochemical pActivity 4.25
- F9 (coagulation factor IX): activator
- CYP1A2 (cytochrome P450 family 1 subfamily A member 2): biochemical pActivity 6.8
- ALDH1A1 (aldehyde dehydrogenase 1 family member A1): biochemical pActivity 4.9
- NR1I2 (nuclear receptor subfamily 1 group I member 2): biochemical pActivity 4.92
- BOTA: covalent
- LMNA (lamin A/C): biochemical pActivity 4.7
- AOX1 (aldehyde oxidase 1): inhibitor; biochemical pActivity 6.08
- GROL: biochemical pActivity 5.32
- HPGD (15-hydroxyprostaglandin dehydrogenase): biochemical pActivity 4.4
- MEN1 (menin 1): biochemical pActivity 4.82
- MAOB (monoamine oxidase B): cellular pActivity 6.4
- TGR: biochemical pActivity 4.57
- PROS1 (protein S): activator
- PKM (pyruvate kinase M1/2): biochemical pActivity 4.8
- ALDOA (aldolase, fructose-bisphosphate A): biochemical pActivity 5.2
- GSR (glutathione-disulfide reductase): biochemical pActivity 4.86
- VKORC1L1 (vitamin K epoxide reductase complex subunit 1L1): cofactor
- RORC (RAR related orphan receptor C): biochemical pActivity 5.05
- CYP2C9 (cytochrome P450 family 2 subfamily C member 9): biochemical pActivity 5.2
- HSPE1 (heat shock protein family E (Hsp10) member 1): biochemical pActivity 4.82
- PROC (protein C, inactivator of coagulation factors Va and VIIIa): activator
- LEF: biochemical pActivity 4.9
- TP53 (tumor protein p53): biochemical pActivity 4.9
- TGM2 (transglutaminase 2): biochemical pActivity 5.66
- CDC25B (cell division cycle 25B): biochemical pActivity 5.47
- ATM (ATM serine/threonine kinase): biochemical pActivity 4.4
- F2 (coagulation factor II, thrombin): activator
- GROS: biochemical pActivity 5.32
- TPR (translocated promoter region, nuclear basket protein): biochemical pActivity 4.26
- UCHL3 (ubiquitin C-terminal hydrolase L3): biochemical pActivity 4.15; cellular pActivity 4.15
- IDO1 (indoleamine 2,3-dioxygenase 1): biochemical pActivity 6.0
- HSPD1 (heat shock protein family D (Hsp60) member 1): biochemical pActivity 4.82
- HIF1A (hypoxia inducible factor 1 subunit alpha): biochemical pActivity 4.9
- DUSP6 (dual specificity phosphatase 6): biochemical pActivity 4.69
- VKORC1 (vitamin K epoxide reductase complex subunit 1): cofactor
- CYP3A4 (cytochrome P450 family 3 subfamily A member 4): biochemical pActivity 4.4
- GGCX (gamma-glutamyl carboxylase): cofactor
- CYP2C19 (cytochrome P450 family 2 subfamily C member 19): biochemical pActivity 5.6
- FFP: biochemical pActivity 4.6
- BLM (BLM RecQ like helicase): biochemical pActivity 4.75
- PLIN5 (perilipin 5): biochemical pActivity 5.02
- USP2 (ubiquitin specific peptidase 2): biochemical pActivity 5.2
- MAOA (monoamine oxidase A): biochemical pActivity 4.77; cellular pActivity 4.58
- KMT2A (lysine methyltransferase 2A): biochemical pActivity 4.82
- TST (thiosulfate sulfurtransferase): biochemical pActivity 6.0
- FBXO3 (F-box protein 3): biochemical pActivity 5.7
- HBB (hemoglobin subunit beta): biochemical pActivity 4.9
- CDC25C (cell division cycle 25C): biochemical pActivity 4.72
- CDC25A (cell division cycle 25A): biochemical pActivity 5.16
- ABHD5 (abhydrolase domain containing 5, lysophosphatidic acid acyltransferase): biochemical pActivity 5.1
- REP: biochemical pActivity 5.1
- BGLAP (bone gamma-carboxyglutamate protein): agonist
- SNCA (synuclein alpha): biochemical pActivity 4.82
- CYP2D6 (cytochrome P450 family 2 subfamily D member 6 (gene/pseudogene)): biochemical pActivity 5.1
- AMPC: biochemical pActivity 5.25
- ADORA3 (adenosine A3 receptor): biochemical pActivity 4.86
- DUSP1 (dual specificity phosphatase 1): cellular pActivity 4.62
